Organism: Candida parapsilosis CDC317
Source: Gene Ontology annotations
Aspect: molecular function
Evidence codes: IEA electronic annotation

Genes annotated directly (1):
- FPG1 (Fpg1p): enables, IEA

Further genes annotated to more specific terms (4):
- CPAR2_101630 (mismatch-specific DNA-glycosylase)
- CPAR2_206120 (uncharacterized protein)
- CPAR2_406980 (DNA-3-methyladenine glycosylase II)
- NTG1

GO term: DNA N-glycosylase activity
Catalysis of the removal of damaged bases by cleaving the N-C1' glycosidic bond between the target damaged DNA base and the deoxyribose sugar. The reaction releases a free base and leaves an apurinic/apyrimidinic (AP) site.
Identifier: GO:0019104
Synonyms: DNA glycosylase activity
Parent terms: is a hydrolase activity, hydrolyzing N-glycosyl compounds; is a catalytic activity, acting on DNA
Child terms with annotated genes: mismatch base pair DNA N-glycosylase activity (2); oxidized base lesion DNA N-glycosylase activity (1); alkylbase DNA N-glycosylase activity (1); deaminated base DNA N-glycosylase activity (1)
